Organism: Bos taurus
Source: Gene Ontology annotations
Aspect: molecular function
Evidence codes: IEA electronic annotation

Genes annotated directly (1):
- SLC27A2 (solute carrier family 27 member 2): enables, IEA

GO term: phytanate-CoA ligase activity
Catalysis of the reaction: ATP + CoA + phytanate = AMP + diphosphate + H+ + phytanoyl-CoA.
Identifier: GO:0050197
Parent terms: is a CoA-ligase activity
